Organism: Homo sapiens
Source: miEAA, miRTarBase mature

microRNAs (11):
- hsa-miR-122-5p
- hsa-miR-4421
- hsa-miR-3934-5p
- hsa-miR-125a-3p
- hsa-miR-378a-5p
- hsa-miR-764
- hsa-miR-5699-3p
- hsa-miR-6787-3p
- hsa-miR-6790-3p
- hsa-miR-6821-3p
- hsa-miR-640

microRNA set: SLC15A2
